Relations of Homo sapiens FLOT2 in curated interaction databases, through Pathway Commons

FLOT2 interacts with ABCB6 (BioGRID) [PMID 26186194]; ABCE1 (BioGRID) [PMID 25659154]; ACBD5 (BioGRID) [PMID 34079125]; ACE2 (BioGRID) [PMID 34709727]; ACTB (IntAct/BioGRID) [PMID 24167781, 26496610]; AFDN (BioGRID) [PMID 34079125]; AGPS (BioGRID) [PMID 34079125]; AHCY (IntAct) [PMID 28877994]; AKT3 (IntAct/BioGRID) [PMID 30833792]; ALDOA (IntAct) [PMID 23219802]; ANKFY1 (BioGRID) [PMID 34079125]; ANLN (BioGRID) [PMID 31586073, 33961781, 35271311]; ANXA1 (IntAct) [PMID 23754495]; APEX1 (BioGRID) [PMID 28986522]; APP (IntAct/BioGRID) [PMID 21832049, 32814053]; AQP1 (IntAct) [PMID 23219802]; AR (BioGRID) [PMID 32814769]; ARF6 (BioGRID) [PMID 34079125]; ARNT (BioGRID) [PMID 27684187]; ATG12 (BioGRID) [PMID 34079125]; ATP2B4 (IntAct) [PMID 23219802]; ATP5F1A (IntAct) [PMID 24983503]; ATP5F1B (IntAct) [PMID 24983503]; ATP6AP2 (IntAct/BioGRID) [PMID 26496610]; ATP6V1A (IntAct) [PMID 21674799].
FLOT2 interacts with ATP6V1B1 (BioGRID) [PMID 21674799]; AXL (IntAct/BioGRID) [PMID 35384245]; B3GAT1 (BioGRID) [PMID 34079125]; BACE1 (IntAct) [PMID 24612608]; BCAM (IntAct) [PMID 23219802]; BET1 (IntAct/BioGRID) [PMID 29568061]; BIRC3 (BioGRID) [PMID 30948266]; BMI1 (IntAct) [PMID 34316702]; BMPR1A (BioGRID) [PMID 27684187]; BSG (BioGRID) [PMID 34709727]; BTF3 (BioGRID) [PMID 33961781]; C11orf52 (BioGRID) [PMID 34079125]; C1orf21 (BioGRID) [PMID 33961781]; CAV1 (IntAct/BioGRID/HPRD) [PMID 10212252, 34079125]; CAV2 (HPRD) [PMID 10212252]; CAVIN1 (BioGRID) [PMID 22939629]; CBL (BioGRID) [PMID 36470425]; CBX1 (IntAct/BioGRID) [PMID 20360068]; CCDC8 (BioGRID) [PMID 24711643]; CCDC90B (BioGRID) [PMID 32877691]; CCP110 (BioGRID) [PMID 22261722]; CD177 (IntAct) [PMID 21193407]; CD44 (BioGRID) [PMID 21701559]; CD47 (IntAct) [PMID 23219802]; CDC42 (BioGRID) [PMID 31871319].
FLOT2 interacts with CDCA3 (BioGRID) [PMID 33961781]; CEP192 (BioGRID) [PMID 35271311]; CFTR (IntAct/BioGRID) [PMID 17110338, 29924966, 36012204]; CGAS (BioGRID) [PMID 30471916]; CHMP1B (IntAct/BioGRID) [PMID 30021884]; CHMP4B (IntAct/BioGRID) [PMID 26496610, 31586073]; CIT (BioGRID) [PMID 31586073]; CLEC4D (BioGRID) [PMID 34709727]; COPS5 (BioGRID) [PMID 31950832]; COX15 (IntAct/BioGRID) [PMID 29128334]; CSNK1G3 (BioGRID) [PMID 33961781]; CTTN (IntAct) [PMID 28877994]; CUL3 (IntAct/BioGRID) [PMID 26949739]; CUL7 (BioGRID) [PMID 24711643]; CXADR (BioGRID) [PMID 34079125]; CYC1 (IntAct) [PMID 24983503]; DBN1 (IntAct/BioGRID) [PMID 26496610]; DDR1 (IntAct/BioGRID) [PMID 33961781, 35384245]; DEGS1 (BioGRID) [PMID 26186194]; DIRAS3 (BioGRID) [PMID 34079125]; DISC1 (IntAct/BioGRID) [PMID 29961565]; DLST (IntAct/BioGRID) [PMID 29128334]; DNAJC19 (BioGRID) [PMID 33957083]; DNAJC5 (BioGRID) [PMID 33957083]; DNAJC5B (BioGRID) [PMID 33957083].
FLOT2 interacts with DPP4 (BioGRID) [PMID 34709727]; DTX3 (BioGRID) [PMID 33403043]; DXO (BIND/IntAct/HPRD) [PMID 14667819]; EBAG9 (BioGRID) [PMID 34079125]; ECPAS (BioGRID) [PMID 20682791]; ECT2 (BioGRID) [PMID 31586073]; EED (BioGRID) [PMID 24457600]; EEF2 (BioGRID) [PMID 22939629]; EGFR (IntAct/BioGRID) [PMID 24797263, 35384245, 36470425]; ELF3 (IntAct/BioGRID) [PMID 35140242]; ELF4 (IntAct/BioGRID) [PMID 35140242]; ELF5 (IntAct/BioGRID) [PMID 35140242]; ELOVL5 (BioGRID) [PMID 34079125]; EPB41L4A (BioGRID) [PMID 34079125]; EPB42 (IntAct) [PMID 23219802]; EPHA2 (IntAct/BioGRID) [PMID 35384245]; EPHA3 (IntAct/BioGRID) [PMID 35384245]; EPHA4 (IntAct/BioGRID) [PMID 35384245]; EPHA5 (IntAct/BioGRID) [PMID 35384245]; EPHB6 (IntAct/BioGRID) [PMID 35384245]; ERLIN2 (BioGRID) [PMID 22939629]; ESR1 (IntAct/BioGRID) [PMID 34591612]; ESR2 (BioGRID) [PMID 29509190]; ETV4 (IntAct/BioGRID) [PMID 35140242]; ETV6 (IntAct/BioGRID) [PMID 35140242].
FLOT2 interacts with EZH2 (BioGRID) [PMID 36517590]; EZR (BioGRID) [PMID 34079125]; F2R (BioGRID) [PMID 15492257]; FANCD2 (BioGRID) [PMID 31180492]; FGFR1 (IntAct/BioGRID) [PMID 35384245]; FGFR2 (IntAct/BioGRID) [PMID 35384245]; FGFR4 (IntAct/BioGRID) [PMID 35384245]; FIS1 (BioGRID) [PMID 32877691]; FLNA (IntAct/BioGRID) [PMID 26496610]; FLOT1 (IntAct/BioGRID/HPRD) [PMID 17113085, 19318123, 22939629, 23219802, 24167781, 24809731 and 3 more]; FN1 (IntAct/BioGRID) [PMID 19738201]; FYN (HPRD) [PMID 11598189]; GATA4 (BioGRID) [PMID 35182466]; GJA1 (BioGRID) [PMID 34079125]; GJD3 (BioGRID) [PMID 34079125]; GNAQ (IntAct) [PMID 22056876]; GNG12 (BioGRID) [PMID 22939629]; GOLT1B (IntAct/BioGRID) [PMID 26496610]; GORASP1 (BioGRID) [PMID 34079125]; GORASP2 (IntAct/BioGRID) [PMID 28514442]; GPR84 (BioGRID) [PMID 33961781]; HASPIN (IntAct/BioGRID) [PMID 32707033]; HAX1 (BioGRID) [PMID 32877691]; HDAC1 (IntAct/BioGRID) [PMID 26949739]; HDAC6 (BioGRID) [PMID 35676659].
FLOT2 interacts with HGS (BioGRID) [PMID 28581508]; HLA-A (IntAct) [PMID 34591642]; HNRNPH1 (BioGRID) [PMID 26760575]; HNRNPUL2 (BioGRID) [PMID 22939629]; HSPA9 (IntAct) [PMID 24983503]; HSPD1 (IntAct) [PMID 24983503]; ICAM4 (IntAct) [PMID 23219802]; IFITM1 (BioGRID) [PMID 34709727]; IFITM3 (BioGRID) [PMID 34709727]; IRF3 (IntAct/BioGRID) [PMID 35140242]; IRF4 (IntAct/BioGRID) [PMID 35140242]; IRF5 (IntAct/BioGRID) [PMID 35140242]; IRF8 (IntAct/BioGRID) [PMID 35140242]; ISG15 (BioGRID) [PMID 33024031]; ITFG1 (BioGRID) [PMID 25437307]; KCNJ2 (IntAct) [PMID 32541000]; KEL (IntAct) [PMID 23219802]; KIF14 (BioGRID) [PMID 31586073]; KIF18B (IntAct/BioGRID) [PMID 30021884]; KIF20A (BioGRID) [PMID 31586073]; KIF23 (BioGRID) [PMID 31586073]; KLK10 (BioGRID) [PMID 33961781]; KRAS (BioGRID) [PMID 30639242, 34079125]; L1TD1 (IntAct) [PMID 25702638]; LAMP1 (IntAct/BioGRID) [PMID 29568061, 34079125].
FLOT2 interacts with LAMP2 (BioGRID) [PMID 34079125]; LAMP3 (IntAct/BioGRID) [PMID 24809731, 34079125]; LAMTOR1 (BioGRID) [PMID 34079125]; LCK (BioGRID) [PMID 34079125]; LGALS9 (BioGRID) [PMID 31995728]; LIMA1 (IntAct/BioGRID) [PMID 26496610]; LNX1 (BioGRID) [PMID 29121065]; LRRK2 (IntAct) [PMID 31046837]; LTK (IntAct/BioGRID) [PMID 35384245]; LYN (BioGRID) [PMID 34079125]; MAGEB4 (IntAct/BioGRID) [PMID 32296183]; MARCHF5 (BioGRID) [PMID 32877691]; MARCKS (BioGRID) [PMID 34079125]; MAVS (BioGRID) [PMID 22939629]; MAX (BIND) [PMID 12808131]; MCUR1 (BioGRID) [PMID 32877691]; MME (IntAct/BioGRID) [PMID 17342744]; MMGT1 (IntAct/BioGRID) [PMID 22939629, 26496610, 27342126]; MPC2 (IntAct/BioGRID) [PMID 26186194, 28514442, 33961781]; MPZL3 (IntAct/BioGRID) [PMID 26186194, 28514442, 33961781]; MRPS14 (BioGRID) [PMID 22939629]; MS4A4A (IntAct/BioGRID) [PMID 30833792]; MVP (IntAct/BioGRID) [PMID 30021884]; MYC (BIND/BioGRID) [PMID 12808131, 35013218]; MYEF2 (IntAct/BioGRID) [PMID 26496610].
FLOT2 interacts with MYO19 (IntAct/BioGRID) [PMID 26496610]; MYO6 (IntAct/BioGRID) [PMID 29467281]; NAA40 (BioGRID) [PMID 33916271]; NAPA (IntAct) [PMID 28877994]; NAPG (IntAct) [PMID 28877994]; NCSTN (IntAct) [PMID 25893612]; NFATC3 (IntAct/BioGRID) [PMID 35140242]; NFE2L2 (IntAct) [PMID 34591642]; NIN (BioGRID) [PMID 28718761]; NKX2-5 (IntAct/BioGRID) [PMID 30021884, 35140242]; NMNAT1 (IntAct/BioGRID) [PMID 21988832]; NPC1 (BioGRID) [PMID 33144569]; NR3C1 (BioGRID) [PMID 31182584]; NTRK2 (IntAct/BioGRID) [PMID 35384245]; NUPR1 (BioGRID) [PMID 32780723]; OBSL1 (BioGRID) [PMID 24711643]; OCIAD1 (BioGRID) [PMID 32877691]; OCLN (BioGRID) [PMID 34079125]; PANX1 (BioGRID) [PMID 34079125]; PARD3 (BioGRID) [PMID 34079125]; PEX3 (BioGRID) [PMID 34079125]; PHB1 (IntAct) [PMID 24983503]; PHGDH (IntAct) [PMID 28877994]; PIK3CA (IntAct) [PMID 34591642]; PKHD1 (BioGRID) [PMID 34079125].
FLOT2 interacts with PLEKHA4 (BioGRID) [PMID 31091453]; PLEKHA7 (IntAct) [PMID 28877994]; PPIE (BioGRID) [PMID 27684187]; PRC1 (BioGRID) [PMID 31586073]; PRKCD (IntAct) [PMID 22056876]; PRNP (BioGRID) [PMID 36543142]; PSEN1 (IntAct) [PMID 25893612]; PTPN1 (IntAct/BioGRID) [PMID 26496610]; PTPN11 (IntAct) [PMID 35384245]; PTRH2 (BioGRID) [PMID 22939629]; RAB11A (BioGRID) [PMID 34079125, 37232246]; RAB25 (BioGRID) [PMID 37232246]; RAB2A (IntAct/BioGRID) [PMID 22939629, 26496610]; RAB35 (BioGRID) [PMID 34079125]; RAB3B (BioGRID) [PMID 34079125]; RAB4A (BioGRID) [PMID 34079125]; RAB5A (BioGRID) [PMID 34079125]; RAB5C (IntAct/BioGRID) [PMID 26496610, 34079125]; RAB7A (IntAct/BioGRID) [PMID 26496610, 34432599]; RAB9A (BioGRID) [PMID 34079125]; RAC1 (BioGRID) [PMID 31871319]; RAC2 (BioGRID) [PMID 31871319]; RAC3 (BioGRID) [PMID 31871319]; RARA (IntAct) [PMID 22056876]; RDX (BioGRID) [PMID 34079125].
FLOT2 interacts with RHOA (BioGRID) [PMID 31871319]; RHOB (BioGRID) [PMID 31871319, 34079125]; RHOC (BioGRID) [PMID 31871319]; RHOD (BioGRID) [PMID 31871319]; RHOF (BioGRID) [PMID 31871319]; RHOG (BioGRID) [PMID 31871319]; RHOH (BioGRID) [PMID 31871319]; RHOJ (BioGRID) [PMID 31871319]; RHOQ (BioGRID) [PMID 31871319]; RHOU (BioGRID) [PMID 31871319]; RHOV (BioGRID) [PMID 31871319]; RING1 (BioGRID) [PMID 33961781]; RND1 (BioGRID) [PMID 31871319]; RND2 (BioGRID) [PMID 31871319]; RND3 (BioGRID) [PMID 31871319]; RNF4 (BioGRID) [PMID 29180619]; ROCK2 (IntAct) [PMID 22056876]; ROR2 (IntAct/BioGRID) [PMID 35384245]; RPN1 (IntAct) [PMID 28877994]; RPRD1B (IntAct) [PMID 28877994]; RPS6KA1 (BioGRID) [PMID 31678930]; RPS6KA2 (BioGRID) [PMID 31678930]; RPS6KA6 (BioGRID) [PMID 31678930]; RPSA (IntAct) [PMID 28877994]; RRBP1 (IntAct) [PMID 28877994].
FLOT2 interacts with RSPRY1 (IntAct) [PMID 28877994]; SAFB (IntAct) [PMID 28877994]; SDC4 (IntAct) [PMID 28877994]; SDHA (IntAct) [PMID 24983503]; SDHB (IntAct) [PMID 24983503]; SDHC (IntAct) [PMID 24983503]; SDHD (IntAct) [PMID 24983503]; SEC13 (IntAct) [PMID 28877994]; SEC23A (IntAct) [PMID 28877994]; SEC23B (IntAct) [PMID 28877994]; SEC24C (IntAct) [PMID 28877994]; SEH1L (IntAct) [PMID 28877994]; SELPLG (IntAct) [PMID 24167781]; SEMA7A (IntAct) [PMID 28877994]; SEPHS1 (IntAct) [PMID 28877994]; SEPTIN2 (IntAct) [PMID 28877994]; SEPTIN7 (IntAct) [PMID 28877994]; SERINC2 (BioGRID) [PMID 33961781]; SERPINH1 (IntAct) [PMID 28877994]; SET (IntAct) [PMID 28877994]; SETD1A (IntAct) [PMID 28877994]; SF1 (IntAct) [PMID 28877994]; SFPQ (IntAct) [PMID 28877994]; SGF29 (IntAct) [PMID 28877994]; SGTA (IntAct) [PMID 28877994].
FLOT2 interacts with SGTB (IntAct/BioGRID) [PMID 26496610]; SH3GL1 (IntAct) [PMID 28877994]; SH3KBP1 (IntAct) [PMID 28877994]; SHKBP1 (IntAct) [PMID 28877994]; SIPA1L3 (IntAct) [PMID 28877994]; SLBP (IntAct) [PMID 28877994]; SLC14A1 (IntAct/BioGRID) [PMID 23219802, 33961781]; SLC16A11 (IntAct) [PMID 28666119]; SLC25A5 (IntAct) [PMID 24983503]; SLC26A6 (BioGRID) [PMID 26186194]; SLC29A1 (IntAct) [PMID 23219802]; SLC2A1 (IntAct) [PMID 23219802]; SLC34A2 (BioGRID) [PMID 33961781]; SLC40A1 (IntAct) [PMID 23219802]; SLC4A1 (IntAct) [PMID 23219802]; SMAD2 (BioGRID) [PMID 33961781]; SMN1 (IntAct) [PMID 28877994]; SMN2 (IntAct) [PMID 28877994]; SMTN (IntAct) [PMID 28877994]; SNCG (IntAct) [PMID 25229320]; SNRNP70 (IntAct) [PMID 28877994]; SNW1 (IntAct) [PMID 28877994]; SNX9 (IntAct) [PMID 28877994]; SOAT1 (IntAct/BioGRID) [PMID 29128334]; SORBS1 (IntAct) [PMID 28877994].
FLOT2 interacts with SORBS2 (IntAct) [PMID 28877994]; SOX5 (IntAct/BioGRID) [PMID 35140242]; SOX6 (IntAct/BioGRID) [PMID 35140242]; SPATA24 (IntAct/BioGRID) [PMID 21988832]; SPINT1 (IntAct) [PMID 28877994]; SPTA1 (IntAct) [PMID 23219802]; SPTAN1 (IntAct) [PMID 28877994]; SPTB (IntAct) [PMID 23219802]; SPTBN1 (IntAct) [PMID 28877994]; SQSTM1 (IntAct) [PMID 28877994]; SRC (IntAct/BioGRID) [PMID 28877994, 33961781]; SRRM2 (IntAct) [PMID 28877994]; SRRT (IntAct) [PMID 28877994]; SSR1 (IntAct/BioGRID) [PMID 22939629, 28877994]; STAT4 (IntAct/BioGRID) [PMID 35140242]; STAT5A (IntAct/BioGRID) [PMID 35140242]; STAT5B (IntAct/BioGRID) [PMID 35140242]; STOM (IntAct) [PMID 23219802]; STOML2 (IntAct) [PMID 28877994]; STON2 (IntAct) [PMID 28877994]; STX4 (BioGRID) [PMID 34079125]; STX6 (BioGRID) [PMID 34079125]; STX7 (BioGRID) [PMID 34079125]; SURF1 (BioGRID) [PMID 32877691]; SVIL (BioGRID) [PMID 12202484].
FLOT2 interacts with SYNJ2BP (BioGRID) [PMID 33961781]; SYNPO (IntAct/BioGRID) [PMID 26496610]; TAGLN (IntAct) [PMID 32774160]; TARDBP (BioGRID) [PMID 29715546]; TBC1D15 (IntAct/BioGRID) [PMID 26186194, 28514442, 33961781]; TCIRG1 (BioGRID) [PMID 33961781]; TEAD2 (IntAct/BioGRID) [PMID 35140242]; TEAD3 (IntAct/BioGRID) [PMID 35140242]; TFCP2 (BioGRID) [PMID 31501420]; TFG (IntAct/BioGRID) [PMID 26496610]; TFRC (BioGRID) [PMID 34709727]; TGOLN2 (IntAct/BioGRID) [PMID 29568061]; TLX3 (IntAct/BioGRID) [PMID 35140242]; TMEM17 (IntAct/BioGRID) [PMID 26638075]; TMEM185A (BioGRID) [PMID 26186194, 33961781]; TMEM192 (BioGRID) [PMID 33545068]; TMEM53 (BioGRID) [PMID 33961781]; TMEM63B (IntAct/BioGRID) [PMID 26496610]; TMEM79 (IntAct/BioGRID) [PMID 26186194, 28514442, 33961781]; TMPRSS11B (BioGRID) [PMID 34709727]; TMPRSS4 (BioGRID) [PMID 34709727]; TNIP2 (BioGRID) [PMID 27609421]; TOMM40 (BioGRID) [PMID 22939629]; TRIM66 (BioGRID) [PMID 31753913]; TRIM67 (BioGRID) [PMID 36215168].
FLOT2 interacts with TUBD1 (BioGRID) [PMID 33961781]; TUFM (IntAct) [PMID 24983503]; TUSC3 (BioGRID) [PMID 33961781]; U2AF2 (BioGRID) [PMID 26641092]; UBC (IntAct/BioGRID) [PMID 23314748, 26496610]; UBE2A (BioGRID) [PMID 28031328]; UQCC3 (BioGRID) [PMID 22939629]; UQCRFS1P1 (BioGRID) [PMID 22939629]; USP14 (BioGRID) [PMID 30425250]; VAMP2 (BioGRID) [PMID 22939629]; VAPA (IntAct/BioGRID) [PMID 26496610]; VAV1 (BioGRID) [PMID 32203420]; VDAC1 (BioGRID) [PMID 22939629]; VDAC2 (BioGRID) [PMID 22939629]; VPS50 (BioGRID) [PMID 33961781]; WWP1 (BioGRID) [PMID 35264565]; YAP1 (BioGRID) [PMID 31501420]; YES1 (BioGRID) [PMID 33961781]; YWHAH (IntAct/BioGRID) [PMID 36931259]; ZBTB18 (IntAct) [PMID 35800763]; ZCCHC9 (BioGRID) [PMID 33961781]; ZDHHC23 (BioGRID) [PMID 33961781]; ZDHHC5 (IntAct) [PMID 31402609]; ZFPL1 (BioGRID) [PMID 34079125]; ZIC3 (IntAct/BioGRID) [PMID 35140242].
FLOT2 interacts with ZNF585A (BioGRID) [PMID 26496610].
FLOT2 is in a complex with CDH1 (CORUM) [PMID 16038619]; CTNNB1 (CORUM) [PMID 16038619]; PKD1 (CORUM) [PMID 16038619].